olfactory cortex development (GO:0021989)
Mus musculus, miEAA, GO Annotations indirect mature

microRNAs (6):
- mmu-miR-712-5p
- mmu-miR-24-3p
- mmu-miR-9-5p
- mmu-miR-26a-5p
- mmu-miR-541-5p
- mmu-miR-425-5p
